Organism: Homo sapiens
Source: Enrichr library GeDiPNet 2023
Set type: genes associated with a disease
Resource: http://gedipnet.bicnirrh.res.in/

Genes (30):
SPRR1A PORCN PTGS2 ERCC2 ERCC5 XPA PTEN NQO1 SDHC SEC23B EGFR TGFB1 MSH3 DDB2 HRAS ERBB2 SDHB ERCC3 KLLN SDHD AKT1 SMO CCND1 XPC CDKN1A
TGFA PIK3CA SOD2 ERCC4 ODC1

Set: Papilloma
